# sister chromatid segregation (GO:0000819)

Organism: Saccharomyces cerevisiae
Source: YeastEnrichr library GO Biological Process 2018
Set type: genes annotated to a Gene Ontology biological process

Genes (46):
- BIR1 (survivin)
- BRN1 (condensin subunit BRN1)
- BUB1 (protein kinase BUB1)
- BUR2 (Bur2p)
- CDC48 (AAA family ATPase CDC48)
- CIK1 (Cik1p)
- CIN8 (kinesin motor protein CIN8)
- CSE4 (centromeric DNA-binding histone H3-like protein CSE4)
- CSM1 (Csm1p)
- DSN1 (MIND complex subunit DSN1)
- DYN1 (dynein heavy chain)
- ESP1 (separase)
- FIN1 (Fin1p)
- HIR1 (Hir1p)
- HIR2 (Hir2p)
- IML3 (Iml3p)
- IPL1 (aurora kinase)
- IRC15 (Irc15p)
- KIP1 (Kip1p)
- KIP3 (tubulin-dependent ATPase KIP3)
- MCK1 (serine/threonine/tyrosine protein kinase MCK1)
- MMS22 (Mms22p)
- MND2 (Mnd2p)
- MPS1 (serine/threonine/tyrosine protein kinase MPS1)
- MTW1 (MIND complex subunit MTW1)
- NSL1 (MIND complex subunit NSL1)
- PDS1 (securin)
- RDH54 (DNA-dependent ATPase RDH54)
- RTS1 (protein phosphatase 2A regulatory subunit RTS1)
- SGO1 (Sgo1p)
- SGS1 (ATP-dependent DNA helicase SGS1)
- SHP1 (protein phosphatase regulator SHP1)
- SMC1 (cohesin subunit SMC1)
- SMC2 (condensin subunit SMC2)
- SMC4 (condensin subunit SMC4)
- SOH1 (mediator complex subunit SOH1)
- SPC105 (kinetochore-microtubule binding complex subunit SPC105)
- SPC72 (gamma-tubulin complex subunit SPC72)
- SRC1 (Src1p)
- TOP2 (DNA topoisomerase 2)
- TUB1 (alpha-tubulin TUB1)
- TUB2 (beta-tubulin)
- TUB3 (alpha-tubulin TUB3)
- TUB4 (gamma-tubulin)
- YCG1 (condensin subunit YCG1)
- YCS4 (condensin subunit YCS4)
